Organism: Homo sapiens
Source: Enrichr library PheWeb 2019
Set type: genes mapped to variants associated with a trait
Resource: http://pheweb.sph.umich.edu/

Genes (26):
ADGRG2 ADGRL3 ATP10B ATP6V0A4 CD6 CFAP91 CSF2RA DNASE1 DOCK1 FAM181B GALNTL5 GATB IFT38 IGHD IGHD1-14 IGHD1-20 LRP5L LRRTM4 MARCHF10 NDUFA12 NLRP12 RP5-1052I5.2 TGFBR3 TRAP1 TTC39B
VAV3

Gene set: Cancer of other female genital organs
